Organism: Homo sapiens
Source: Harmonizome dataset Pathway Commons Protein-Protein Interactions
Set type: interacting protein
Association: protein-protein associations from low-throughput or high-throughput protein-protein interaction data
Measurement: association by data aggregation

Genes (853):
COX6C, RALB, CCNA2, CCT2, TAF15, CUL3, HNRNPH2, CCT4, TPD52, TUBB4B, SUPT5H, TNRC6B, SLC25A1, PRPF19, RPL18A, KRT82, RBM15B, LDHAL6A, DDX41, ENO2, LGALS3BP, RPS18, AIFM1, IFIT5, ABO,
VPS4A, RBX1, EIF5A, SLC16A1, RPS20, SLC25A5, NDUFB4, MARCKSL1, MYO1C, RBM15, IPO7, CTPS1, NAP1L1, HADHB, CUL4B, PPP2R2B, RPL31, YTHDC2, RPS13, PKP1, HSPE1, SLC25A13, LGMN, RPL13A, EIF3L,
RANBP2, PWP1, PFKP, MRPS14, ONECUT1, KRT77, PHLDA3, DCD, RPL22, FEN1, S100A16, KPNB1, RNF2, STRBP, EEF1B2, AGL, S100A9, CSK, KCNH2, COPB1, ACTA2, DGAT2L7P, PRPF8, POLD1, ACTA1,
KRT3, DIS3, ACTB, ATP5MG, MRPS11, SNRNP200, SFPQ, PDHB, STAT3, TRIM28, HELLS, CYFIP1, CDC42BPB, RPL24, DYSF, ECH1, VSNL1, CPNE1, CKB, CAD, TUBA3C, NUP133, PABPN1, BCKDHA, EFTUD2,
CDK4, UBA52, HNRNPU, MAP1LC3B, TTN, DPM3, CARM1, ATG7, CKAP5, DDX1, PLS3, MTHFD1, TGM3, VPS4B, HSPA1L, LRRFIP1, NUP160, MSH6, S100A11, YWHAE, DARS1, NFKB1, NAT1, RANGAP1, TAB2,
XPNPEP3, PRDX4, HNRNPH1, ATG4B, MATR3, SF3A1, FOXK2, DSC2, SRP68, KHSRP, TFG, FBXO25, RPL13, HNRNPAB, RAB15, PSMB2, RAB11A, GRB2, EPRS1, HSPA1B, RPS6, IQSEC1, PDCD6IP, TECR, PRPF39,
ABCE1, CLDN3, SEC61A1, NONO, KHDRBS1, NUP214, HSPA7, SNRPB, G3BP1, DDA1, ARF5, KRT10, TGM1, YAE1, CHMP4B, LSM2, SEC24C, MRPS22, PRMT5, WDR5, HADHA, SRSF7, CAND1, RBM3, GLO1,
PRDX1, ITGB4, RCC2, RBM14, SERPINB4, CUL9, PRKAR2A, SRP14, RPL11, NXF1, UBC, MDH2, PFN2, RPL10A, SKP2, ALDH2, RPL10L, HNRNPA1, TXN, TRA2A, RBM39, SSBP1, GRWD1, DSP, RUVBL2,
PGK1, UBR2, GART, SLC25A4, ACTR1B, RPS10, CDC42, SRSF4, VTN, DDX3X, ARF1, THOC6, RBBP6, SLFN5, CDK1, HLA-A, TF, QPCT, EPDR1, RPS23, SF1, DIAPH1, AP1G2, RHOC, COQ8A,
RPL14, PRPH, RBMXL2, WDR77, RTCB, TIRAP, KIF5B, KRT14, FNIP1, SHMT1, ACADM, PAICS, SQSTM1, NSMAF, TIA1, KIF2A, TRAP1, CUL4A, RPS7, LUC7L2, MMS19, SRRT, SDHA, RANBP3, LRRK2,
FLCN, NUCLEOLIN, F7, PSMD5, HSF5, HNRNPUL1, PPP2R1A, MTHFD2, CD46, FUS, AMPD1, HNRNPCL1, HSPB1, CALR, TARDBP, CCT6A, RPS5, FTSJ3, HSP90AB1, TAGLN2, RPL36, MSH2, NARS1, CDC5L, ZNF207,
SUPT16H, KYAT3, KARS1, FLG, DLD, WDR45B, SNRPC, ALDOC, H2BC3, ITGA6, DNAJC10, MYL1, RPL21, SRPX, LAS1L, TIAL1, GSTP1, CSTA, HSP90B1, CBR3, MCM3, SMARCC2, TOP1, HSPA8, LBR,
IMPDH2, RPL7A, AHNAK, BEND5, EIF4A1, SEPTIN2, NUP107, MSN, CAT, HLA-B, RPS17, NUP88, MARS1, H2AC4, ANXA1, ITGA2, HNRNPM, UBE3C, IQGAP2, LDHB, NEDD4, NME1, HSPD1, SYNCRIP, MYL12A,
EZR, PLXNB2, PRRC1, CSNK2A2, AP3S1, AHSA1, ATP5F1B, RAB7A, RHOG, GTF2I, TOR1AIP1, RAB21, MCM5, SDHB, MYL6, HSP90AA1, UBR1, PLOD3, LETM2, RPN1, PIP, CRKL, HSPA4L, ACTBL2, RAB5B,
BARD1, PTBP1, RBM12B, KPNA2, RPS16, APOBEC3B, GPC6, PLOD1, THOC1, TRMT1, LDHA, DNM2, CALML5, KBTBD6, GABARAPL2, RPL8, ELAVL1, RPL23, RPS4X, PHB1, GSN, FYCO1, HSP90AA2P, ALDH1B1, EXOSC2,
PRKCI, RAB39A, TRAPPC3, GET4, RPL27, IGHA1, PCBP2, C18orf32, CPSF6, COXFA4, RCBTB1, CAPZB, CD9, UBE2L3, H2AC19, KRT24, FLNB, DUT, RUVBL1, NIPSNAP1, TCP1, SEC23A, SLC25A22, DHX15, CORO1C,
EEF1A1, RPL4, SRSF3, S100A8, SPTLC1, CSTB, XRCC5, ARHGEF7, ATG4A, DDX17, RPL3, CAMK2G, DDX21, ATG3, CIRBP, IGHM, CPAP, ANK2, SLC25A6, CYP2C8, PURA, XPO7, PYCR1, TIMM50, TMED10,
CNN2, PCNA, ANXA6, NIPSNAP2, IRS4, PPP1CC, SPTAN1, DNAJA1, WASHC4, DENND3, NCOA5, RPS3, MAP1A, DHX9, STX3, PRPF6, DYNC1H1, RRP1, MTHFD1L, SEPTIN9, NCOA7, PRDX2, EIF4B, NOMO2, HSPA4,
ACLY, ACTN4, CSNK2A1, PRDX6, NRF1, DNAJC7, ERH, RCN2, ANXA11, RO60, AHCY, DNAJB1, RPL38, KRT17, PRMT3, BRIX1, ATP5F1C, CCT5, SEC24B, RPS8, NAA15, RPS14, DHX30, WASHC3, CLTC,
SRSF1, RPS19, NUP210, CHTOP, GPI, APP, SLK, TUBB1, CANX, IRAK2, SUMO2, PSMC3, GANAB, STK4, KEAP1, RPL23A, NTPCR, LRRC47, CTSD, TBC1D2B, ILF3, ACTN1, KRT76, SSRP1, TUBB2A,
RAB8A, CUL2, ATP1A1, SNRPG, PDXK, PABPC1, DDX5, SNRPD3, RASSF5, YME1L1, SERBP1, OAT, PGAM2, YLPM1, LYAR, SNRNP70, CCT3, ALYREF, IARS1, PCBD1, BUB3, IQGAP3, XRN2, HNRNPH3, ANAPC1,
FLNA, ACSL5, SRSF10, KRT78, RBMX, MIF, RPS2, AP3B1, ATP2A2, HPRT1, CUL5, YWHAB, HNRNPUL2, ZNF638, RPLP1, ALDH3A2, OSBP, DLAT, YBX3, RPLP0, SLC25A3, SAFB, KRT6C, MOV10, PRMT1,
WDR11, SF3B2, PKM, MCCC2, TUBA1C, RPS24, IGKV1-5, SRP54, TUBA4A, LMNA, ITGA3, PHB2, WBP2, MAP7D1, PGM3, EEF2, PDS5A, KRT5, EPB41L2, CNP, CLTCL1, DDX20, C1QBP, CYP4Z2P, VDAC2,
SRSF5, PRDX3, CSE1L, IGF2BP1, KRT1, HNRNPK, RPS27, IRAK4, RPS3A, SNRPE, SARNP, EPPK1, RPTOR, SENP3, LTV1, PRPF38B, TUBB, ANXA7, SUMO1, KRT27, HNRNPD, RPS4Y1, TEX10, SNRPD1, RPS15A,
EEF1A2, RAB5C, ILF2, CFL1, HSPA9, PDIA3, STBD1, PTGFRN, POFUT2, CDK2, PSMD2, RANBP6, ENO1, PSMD6, KRT4, MYO1D, FOXK1, RACK1, GYG1, DSG1, NUDT21, PHGDH, MYL6B, RPL30, SFXN1,
KRT13, HSP90AB2P, CD81, SRP9, DHX8, DCAF1, SAFB2, MYO1B, ATP5PO, CIZ1, SERPINB13, DYNC1LI1, WASF2, FAM91A1, AGO3, SSR4, MMP2, ATP6V1E1, PCBP1, PRKDC, ANXA4, BAG4, YWHAZ, MOGS, GGH,
WDR48, NEK9, EXOSC9, MYCBP2, RPLP2, RPL5, CLIC1, IGKC, SEPTIN11, SMAP1, TP53, KRT71, DDB1, AFG3L2, RPL6, MTAP, SF3B3, HSPA5, FARSA, POF1B, PTCD3, TUFM, RPL12, MSH5, IGF2BP3,
SEC24A, KRT6B, PSMC6, KLHL12, CD44, CAPZA1, PRRC2C, IGHG2, PFN1, COPE, HNRNPDL, SNX2, HNF4A, HNRNPL, ZCCHC8, HUWE1, NEK1, AGO2, HNRNPA3, ALDH8A1, GAPDH, ALDH9A1, PSMB5, DOK1, PCMT1,
CLINT1, NPM1, SLC25A11, LRRC57, CCDC47, RPTN, CCT7, PDCD6, COPS6, DOCK7, COPG2, MX1, AP2M1, MAP1B, RPL18, H1-2, KRT6A, NIF3L1, NACA, RPS9, ALB, RAB1A, HNRNPC, RASSF1, EEF1G,
HNRNPF, NUDT1, SERPINB2, VIM, GMDS, WASF1, H2BC21, GFAP, IRAK1, PYGB, F8, NEDD8, ZNF326, ACOX1, RPL19, RNPS1, MAP1S, GMPS, AP2B1, PPP2CA, PLOD2, RAC2, HSPA6, MYH14, H2BC13,
PDIA6, RAC1, MAT2A, SNRPD2, SRRM2, RABL6, PSMA6, MAP4, WASHC2C, JUP, TUBA1A, U2AF2, GABARAP, SERPINB3, SEPTIN7, DAZAP1, DNAJA2, MAGED2, NBR1, LGALS7B, NCLN, ATP5F1A, TRIM41, SRSF9, RPRD1B,
PTGS2, EIF5A2, RPS11, NF1, ARAF, HSD17B4, FLG2, HNRNPR, CYFIP2, KRT16, HSD17B10, TENM3, FASN, SRP72, TMEM160, TPR, EWSR1, H1-10, SSB, RAB33B, IQGAP1, POLR2A, MYBBP1A, TUBG1, RPL15,
HERC2, GABARAPL1, KRT9, EEF1D, AP3D1, TLR4, SET, STK3, TRIM21, PEF1, H4C6, RBM34, HK1, IQCB1, U2SURP, HNRNPA0, KRT2, DAP3, HACD3, HNRNPA2B1, EML4, COPZ1, MYH9, LTN1, PPIA,
DDOST, RDX, ITGB1, SPTBN1, MAP1LC3A, GYS1, RBBP4, RSL1D1, DHX16, RBM22, PABPC4, SFN, KRT75, ACTG1, HSPH1, FAF1, AGO1, SRSF2, FLNC, CCT8, PPA1, PSMB1, JAK1, IPO5, XRCC6,
PLEC, ANXA2, CTSA

Set: SAMHD1
SAM domain and HD domain 1. This gene may play a role in regulation of the innate immune response. The encoded protein is upregulated in response to viral infection and may be involved in mediation of tumor necrosis factor-alpha proinflammatory responses. Mutations in this gene have been associated with Aicardi-Goutieres syndrome. [provided by RefSeq, Mar 2010] (NCBI Entrez Gene Database, 25939)
Link: http://www.ncbi.nlm.nih.gov/gene/25939
